microRNA set: Mat2a
Species: Mus musculus
Database: miEAA, NPInter mature

microRNAs (39):
- mmu-miR-106a-5p
- mmu-miR-582-3p
- mmu-miR-876-3p
- mmu-miR-30e-3p
- mmu-miR-670-3p
- mmu-miR-1948-3p
- mmu-miR-30d-5p
- mmu-miR-1981-5p
- mmu-miR-384-3p
- mmu-miR-707
- mmu-miR-693-3p
- mmu-miR-30a-3p
- mmu-miR-320-3p
- mmu-miR-687
- mmu-miR-124-3p
- mmu-miR-135b-5p
- mmu-miR-31-3p
- mmu-miR-26b-3p
- mmu-miR-466l-3p
- mmu-miR-300-3p
- mmu-miR-497b
- mmu-miR-26a-5p
- mmu-miR-1950
- mmu-miR-338-3p
- mmu-miR-135a-5p
- mmu-miR-541-5p
- mmu-miR-140-3p
- mmu-miR-1933-3p
- mmu-miR-93-3p
- mmu-miR-694
- mmu-miR-488-3p
- mmu-miR-1971
- mmu-miR-653-5p
- mmu-miR-30b-3p
- mmu-miR-691
- mmu-miR-22-3p
- mmu-miR-30c-2-3p
- mmu-miR-125b-2-3p
- mmu-miR-136-3p
